Organism: Homo sapiens
Source: ChEA3, ARCHS4 co-expression library
Content: the 300 genes whose expression follows the factor's most closely across public RNA-seq samples

Co-expressed genes (300):
OR10P1, POMT2, VN1R65P, ELOCP26, BPHL, GTF2F2P2, AHCYP2, HMGA1P5, MARCHF7, TPRX1P1, PBRM1, CBX5, LRRC40, HNRNPA1P5, MELK, PNOC, NR3C2, RPL17P17, CRIPTOP6, PDCL3P7, FOXN4, LACTBL1, VDAC1P6, TVP23CP2, EP400,
BRIP1, SPDYE6, CPA6, KAT14, NR6A1, PLEKHH1, ZMYM5, RBBP7, HELLS, IL25, ACTL8, GDF9, GINS2, RPL9P3, DNMT1, ZNF830, MAD2L1, DPPA3P2, MRPL44, MIS18A, CDC25A, IQCK, OOSP2, LDHB, NBEAP1,
OR4C49P, GAPDHP34, RAN, MSH2, ZBTB44, GEMIN5, TUBB7P, TUBB8P7, WEE2, BCOR, BOD1, SINHCAF, ILF2, CFAP58, GOLGA6L11P, PCNA, STAG3, DPPA3, CCNB1, PIMREG, NLRP9, TUBB8B, NAE1, NCAPD2P1, TRIM77,
NLRP4, HHIPL2, H2AZ1, CHAF1A, WDCP, MORF4L1, TUBBP5, DTL, TUBB8P10, ETV5, USP44, ZIC2, DLGAP5, RFC5P1, KPNA7, PRPF40A, NLRP13, DOCK1, AURKA, SYNE2, SUMO2, NASP, PSMB5, DCLRE1B, ZNF840P,
BCL2L10, TKTL1, TERF1, NCAPH, TICRR, OR8G5, CRIPTO, ANKRD20A19P, DNM1P51, BEND3, ACTL10, LSM12, HDAC9, CSE1L, FIGLA, BIRC5, VRK1, OOEP, CHEK1, SALL4, ZAR1L, PAICS, IGHEP1, MCM10, ACCSL,
BUB1B, RNPS1, SF3A3, LONRF1, POLR3G, KHDC3L, MCM3, GMNN, CDC6, OIP5, EBLN1, XRCC5, CXADR, HNRNPCL3, L1TD1, PRAMEF9, SPDL1, NCAPG, NREP, ZXDC, OTX2, SKA3, RFC3, CHMP2A, HMGB1,
CENPU, ZP4, HNRNPA1P8, SRSF3, HIRIP3, SLX4IP, NPM1, PARPBP, TBPL1, ZDHHC6, RBM46, THRAP3, CCDC138, EIF4A3P1, PCP4L1, ABCC6P1, TUBB8P9, ZNF771, KPTN, RAD51AP1, DPPA5, CDCA2, CCNB2, DHFR, SKP2,
UHRF1, SUV39H2, TTK, HSP90AB1, TPRX1, TUBB8P8, MCRS1, CDC7, FDFT1, PASK, GLO1, CPSF3, HJURP, GOLGA6L16P, KPNA2, CDCA8, CAST, PIGCP2, IGF2BP1, GINS1, CDK7, SUPT16H, TM2D3, PRAMEF5, PROSER1,
RBPMS2, UBE2T, AURKB, ACTR3BP6, HPF1, CCT8, PRAMEF19, DNA2, BNIP3P17, ZNF286A, SASS6, HDAC2, RNF34, TUBB, DBF4, CENPE, TUBB8, PABPN1L, RRP1B, NLRP11, TMEM97, FBXO5, IDH1, MAP1B, ZSCAN5B,
PSAT1, BLM, KDM4A, ACAT2, FOXR1, SRSF10, ELOVL6, TCP1, PADI6, DEPDC1B, CDCA5, BAG4, SRP9, CTPS1, MTF2, NUDCD2, ADAD1, IZUMO1R, CACNG3, PRAMEF22, CBX2, ZWINT, ZNF516, BARD1, ORC1,
ENAH, ZFP42, PPIL1, SET, COPS3, NUDT21, SPDYC, HMGB3, RSBN1L, CIAPIN1, DTD1, ZP2, YTHDF2, MCM7, ZAR1, SNRPN, KIF23, SNRPC, CKS1B, RBMX2, ZNF735, ESCO2, TRIM77BP, AUNIP, ZIC5,
HNRNPA1, ZSWIM3, DDIAS, NLRP5, FANCL, TCL1A, TRIM59, NUP35, NOLC1, TFAM, BTG4, ZNF281, GRWD1, FKBP3, BUB3, KIF4A, PRAMEF15, TPX2, KIF20B, BUB1, UBE2C, RAD54B, KLHL15, RNASEH2A, HSF2BP

Transcription factor: ZNF689 (zinc finger protein 689)
